# FAM109B

Organism: Homo sapiens
Source: miEAA, miRTarBase mature

microRNAs (20):
hsa-miR-6892-3p, hsa-miR-1266-5p, hsa-miR-6729-3p, hsa-miR-3679-5p, hsa-miR-29a-3p, hsa-miR-1185-5p, hsa-miR-6793-3p, hsa-miR-141-5p, hsa-miR-1260a, hsa-miR-193b-3p, hsa-miR-188-3p, hsa-miR-873-5p, hsa-miR-124-3p, hsa-miR-7114-3p, hsa-miR-3605-5p, hsa-miR-1260b, hsa-miR-4661-3p, hsa-miR-3664-3p, hsa-miR-4518, hsa-miR-3156-3p
